# GOBP_NEGATIVE_REGULATION_OF_CALCIUM_ION_TRANSMEMBRANE_TRANSPORTER_ACTIVITY

Organism: Mus musculus
Source: MSigDB 2026.2.Mm, GO biological process

negative regulation of calcium ion transmembrane transporter activity

Members (21):
Arln, Cabp1, Cacna1f, Cacnb3, Calm1, Calm2, Calm3, Cbarp, Dysf, Erln, Fmr1, Gpr35, Map3k7, Mrln, Oprl1, Pkd2, Pln, Sln, Tlr9, Ubqln1, Zfas1

Exact source: GO:1901020
